# pantothenate:sodium symporter activity

Organism: Bos taurus
Source: Gene Ontology annotations
Aspect: molecular function
Evidence codes: IEA electronic annotation

Enables the transfer of a solute or solutes from one side of a membrane to the other according to the reaction: pantothenate(out) + Na+(out) = pantothenate(in) + Na+(in).

Genes annotated directly (1):
- SLC5A6 (solute carrier family 5 member 6): enables, IEA

Identifier: GO:0015498
Parent terms: is a modified amino acid transmembrane transporter activity; is a monocarboxylate:sodium symporter activity
